Organism: Homo sapiens
Source: Enrichr library Rummagene signatures
Set type: gene sets mined from supplementary tables of open-access papers
Resource: https://rummagene.com/

Labelled down (25):
- TBP (TATA-box binding protein)
- TAL1 (TAL bHLH transcription factor 1, erythroid differentiation factor)
- PATZ1 (POZ/BTB and AT hook containing zinc finger 1)
- STAT6 (signal transducer and activator of transcription 6)
- TRIM63 (tripartite motif containing 63)
- BACH2 (BACH transcriptional regulator 2)
- ZIC1 (Zic family zinc finger 1)
- POU3F2 (POU class 3 homeobox 2)
- POU1F1 (POU class 1 homeobox 1)
- TBX5 (T-box transcription factor 5)
- ZIC3 (Zic family zinc finger 3)
- PAX2 (paired box 2)
- SREBF1 (sterol regulatory element binding transcription factor 1)
- FOXD3 (forkhead box D3)
- NANOGP1 (Nanog homeobox pseudogene 1)
- PBX1 (PBX homeobox 1)
- NKX3-1 (NK3 homeobox 1)
- GATA6 (GATA binding protein 6)
- NANOG (Nanog homeobox)
- SPZ1 (spermatogenic leucine zipper 1)
- PAX3 (paired box 3)
- SRY (sex determining region Y)
- VDR (vitamin D receptor)
- NANOGP8 (Nanog homeobox retrogene P8)
- PLXNA2 (plexin A2)

Gene set: PMC4496176-oncotarget-06-8687-s003.xls-breast Down-Regulated-04514 Cell Adhesion Molecules CAMs 43
Study: PMC4496176
